Organism: Mus musculus
Source: miEAA, miRTarBase mature

microRNAs (3):
mmu-miR-206-3p mmu-miR-1a-3p mmu-miR-133a-3p

microRNA set: Pola1
